Kinase: ULK3 (unc-51 like kinase 3)
Organism: Homo sapiens
Source: KEA3, PhosphoSitePlus 2021 library
Content: substrates from PhosphoSitePlus

Substrates (2):
PIK3C3, ULK3
